combined oxidative phosphorylation deficiency 7
Danio rerio, Alliance of Genome Resources disease annotations

A combined oxidative phosphorylation deficiency that has material basis in homozygous or compound heterozygous mutation in C12orf65 on chromosome 12q24.31.

Identifier: DOID:0111487
Synonyms: COMBINED OXIDATIVE PHOSPHORYLATION DEFECT TYPE 7; COXPD7; severe C12ORF65-related combined oxidative phosphorylation defect; severe C12ORF65-related COXPD
Parent terms: is a autosomal recessive disease; is a combined oxidative phosphorylation deficiency; is a mitochondrial encephalomyopathy
Evidence codes: IEA electronic annotation

Associated genes (1):
- mtrfr (mitochondrial translation release factor in rescue): implicated via orthology, IEA based on MTRFR (Hsa)
